Gene set: MP_SHORT_SPERM_FLAGELLUM
Species: Mus musculus
Database: MSigDB 2026.2.Mm, Mammalian Phenotype Ontology
Description: decreased length of the whiplike posterior filiform portion of the spermatozoon that provides sperm motility
Exact source: MP:0009239

Members (67):
- Adgb (androglobin)
- Agbl5 (ATP/GTP binding protein-like 5)
- Akap3 (A kinase anchor protein 3)
- Akap4 (A kinase anchor protein 4)
- Arl2bp (ADP-ribosylation factor-like 2 binding protein)
- Armc2 (armadillo repeat containing 2)
- Atat1 (alpha tubulin acetyltransferase 1)
- Cabcoco1 (ciliary associated calcium binding coiled-coil 1)
- Cadm1 (cell adhesion molecule 1)
- Ccdc146 (coiled-coil domain containing 146)
- Ccdc181 (coiled-coil domain containing 181)
- Ccdc188 (coiled-coil domain containing 188)
- Ccdc38 (coiled-coil domain containing 38)
- Ccdc63 (coiled-coil domain containing 63)
- Cep131 (centrosomal protein 131)
- Cep70 (centrosomal protein 70)
- Cep78 (centrosomal protein 78)
- Cetn1 (centrin 1)
- Cfap119 (cilia and flagella associated protein 119)
- Cfap206 (cilia and flagella associated protein 206)
- Cfap43 (cilia and flagella associated protein 43)
- Cfap44 (cilia and flagella associated protein 44)
- Cfap53 (cilia and flagella associated protein 53)
- Cfap54 (cilia and flagella associated protein 54)
- Cfap57 (cilia and flagella associated protein 57)
- Cfap58 (cilia and flagella associated protein 58)
- Cfap61 (cilia and flagella associated protein 61)
- Cfap65 (cilia and flagella associated protein 65)
- Cfap69 (cilia and flagella associated protein 69)
- Cfap70 (cilia and flagella associated protein 70)
- Cfap91 (cilia and flagella associated protein 91)
- Dnaaf6rt (dynein axonemal assembly factor 6, retrotransposed)
- Dnah10 (dynein, axonemal, heavy chain 10)
- Dnah2 (dynein, axonemal, heavy chain 2)
- Dnah8 (dynein, axonemal, heavy chain 8)
- Dnhd1 (dynein heavy chain domain 1)
- Dpcd (deleted in primary ciliary dyskinesia)
- Drc1 (dynein regulatory complex subunit 1)
- Drc7 (dynein regulatory complex subunit 7)
- Fsip2 (fibrous sheath-interacting protein 2)
- Henmt1 (HEN1 methyltransferase homolog 1 (Arabidopsis))
- Hipk4 (homeodomain interacting protein kinase 4)
- Hoatz (HOATZ cilia and flagella associated protein)
- Ing2 (inhibitor of growth family, member 2)
- Iqcg (IQ motif containing G)
- Irgc (immunity related GTPase cinema)
- Katnal2 (katanin p60 subunit A-like 2)
- Kcng4 (potassium voltage-gated channel, subfamily G, member 4)
- Krt19 (keratin 19)
- Lrguk (leucine-rich repeats and guanylate kinase domain containing)
- Lrrc46 (leucine rich repeat containing 46)
- Lrrc56 (leucine rich repeat containing 56)
- Lztfl1 (leucine zipper transcription factor-like 1)
- Mns1 (meiosis-specific nuclear structural protein 1)
- Mtmr14 (myotubularin related protein 14)
- Mycbpap (MYCBP associated protein)
- Pms2 (PMS1 homolog2, mismatch repair system component)
- Poc1b (POC1 centriolar protein B)
- Qrich2 (glutamine rich 2)
- Rabl2 (RAB, member RAS oncogene family-like 2)
- Rsph6a (radial spoke head 6 homolog A (Chlamydomonas))
- Spag17 (sperm associated antigen 17)
- Spag6l (sperm associated antigen 6-like)
- Spef2 (sperm flagellar 2)
- Trim41 (tripartite motif-containing 41)
- Ttc21a (tetratricopeptide repeat domain 21A)
- Ttll1 (tubulin tyrosine ligase-like 1)
